Organism: Caenorhabditis elegans
Source: WormEnrichr library GO Biological Process GeneRIF Predicted zscore
Set type: genes predicted for the term from their co-expression with genes already linked to it

Genes (200):
Y77E11A.7, apc-17, npp-14, hsr-9, prp-8, attf-3, hcp-1, clk-2, lin-5, unc-40, T16G12.6, let-363, mtr-4, pqn-59, isw-1, hmp-2, pig-1, lin-13, spd-2, tra-2, mes-4, smgl-2, sur-2, mcd-1, Y48G1C.8,
cam-1, let-418, top-2, npp-7, sas-1, mrck-1, egl-27, dna-2, swsn-4, D1044.6, depd-5, xpo-1, sftb-1, C50B6.3, rha-1, sas-4, kin-4, gex-3, rsa-2, ppm-1.D, pold-1, dog-1, pole-1, npp-21, ani-1,
snrp-200, mcm-2, F54B3.1, wdr-5.3, apc-1, met-2, ama-1, M03C11.3, bmk-1, pcaf-1, nefr-1, emb-5, orc-4, capg-1, rod-1, gid-1, ulp-2, him-1, usp-48, pqn-65, hcp-6, Y34D9A.7, ubr-5, cbp-1, npp-10,
rrf-3, citk-1, npp-6, mep-1, npp-8, tlk-1, lat-1, spt-16, gcn-2, let-711, dcr-1, cfim-2, hinf-1, npp-3, hira-1, sin-3, cmtr-1, noca-1, smrd-1, daf-15, drsh-1, F25G6.9, cul-2, athp-1, lex-1,
kle-2, trcs-2, citk-2, scc-1, smc-3, rig-4, bltp-2, C32D5.10, swsn-7, lin-36, zen-4, T24B8.7, nmy-2, unc-71, pis-1, lin-49, tmem-131, tam-1, smc-4, aspm-1, ekl-6, M04F3.5, W04A8.6, ced-9, sdc-1,
gon-4, sumv-1, pbrm-1, aap-1, srgp-1, pqe-1, snpc-4, tim-1, brf-1, dcap-2, apr-1, C50F2.2, evl-14, pms-2, crml-1, spt-5, nop-1, smc-6, hcp-4, knl-2, ints-2, npp-15, ints-4, trr-1, icp-1,
lin-35, orc-1, cyk-4, spr-5, scc-2, adr-1, taf-1, gsox-1, spdl-1, mask-1, rpb-2, C41D11.3, wnk-1, glp-1, mat-1, mre-11, set-2, mcm-7, ssl-1, ints-1, ulp-1, mel-28, cip-2A, cdc-5L, ztf-18,
vab-1, klp-19, dpy-28, viln-1, atm-1, Y53F4B.9, sel-5, athp-2, ZK688.5, cdh-4, F12F6.1, tbck-1, ubq-1, eor-1, math-33, rif-1.1, rgr-1, ccar-1, phf-10, F26G1.1, hcp-2, nfi-1, B0511.12, zyg-9, gei-6

Set: regulation of cellular protein metabolic process (GO:0032268)
